# abnormal sex-determination

Organism: Drosophila melanogaster
Source: FlyBase phenotype annotations (phenotypic class, or the anatomical structure affected)
Aspect: phenotypic class

Phenotype that is any abnormality in sex determination (GO:0007530). 'sex determination' is defined as: 'Any process that establishes and transmits the specification of sexual status of an individual organism.'

Genes whose perturbation gives this phenotype (13):
- Doa (Darkener of apricot): Doa<7> (female, recessive) PMID:9885562; Doa<unspecified> (female, recessive) PMID:9885562; Doa<Dem> (female, recessive) PMID:9885562
- dsx (doublesex): dsx<11> (male); dsx<F.Hsp83> (male) PMID:10430590; dsx<unspecified> (male, recessive) PMID:10924471; 43 more
- fl(2)d (female lethal d): fl(2)d<2> (somatic clone) PMID:1695150
- her (hermaphrodite): her<1> (recessive, heat sensitive) PMID:8138157; her<3> (recessive, heat sensitive) PMID:8138157; her<2> (recessive, heat sensitive) PMID:8138157; 2 more
- ix (intersex): ix<5> (female, heat sensitive) PMID:12448853; ix<1> PMID:12448853; ix<2> PMID:12448853; 3 more
- neu: neu<1> (female, recessive)
- pfy (puffy): pfy<M2.1.36> (female)
- sc (scute): sc<sisB-1> (heat sensitive) PMID:1525829
- stil (stand still): stil<6> (recessive) PMID:9093851; stil<5> (recessive) PMID:9093851
- Sxl (Sex lethal): Sxl<fP7B0> (female, somatic clone) PMID:1743482; Sxl<fd> (female, somatic clone) PMID:1743482; Sxl<f7,M1> (female, recessive) PMID:10924471; 13 more
- tra (transformer): tra<hs.PM> (male) PMID:1907583; tra<hs.PM> (dominant) PMID:1398052; tra<hs.PM> PMID:9927588; 11 more
- tra2 (transformer 2): tra2<PM4> (heat sensitive) PMID:8124712; tra2<ts1> (heat sensitive) PMID:2120049; tra2<ts2> (heat sensitive) PMID:2120049; 23 more
- vir (virilizer): vir<ts> (recessive, heat sensitive) PMID:9502731; vir<ts> (female, heat sensitive) PMID:28305793

Identifier: FBcv:0000436
Synonyms: sex-determination defective
Parent terms: is a phenotype
